Organism: Homo sapiens
Source: Enrichr library GeDiPNet 2023
Set type: genes associated with a disease
Resource: http://gedipnet.bicnirrh.res.in/

Genes (154):
MIR3681HG, F8, TRAF1, HP, IL6, ELMO1, ANKRD30A, C1orf141, CD226, ICOSLG, ATG16L1, TNIP1, KIF5A, TNFSF15, PECAM1, REL, HMGCR, IL12A-AS1, SIRT1, TNFRSF1A, PLXNC1, CCDC88B, PTPN22, CRYBB2, SPATA13,
TAGAP, LINC02656, TIMP1, IL17A, ATG5, HPX, IRF5, PTCSC2, IL2RA, MB21D2, CPT1C, TTC34, FAM107A, C1S, DAG1, RMI2, RAPSN, ZAP70, TPO, ADCY7, RAB5B, MACIR, IL4, FAP, NTRK1,
HSPA9, EGR1, ZMIZ1, SH2D2A, CAMK4, TNFRSF4, ETS1, DDX6, ERAP2, MMEL1, TG, IGF2-AS, IFNG, ATXN2, GPR35, RASGRP1, PF4, COPA, SUOX, YDJC, CD40, PSMD5, C12orf42, B2M, VAV3,
ALDH2, LRRK2, SIAE, CD40LG, IL23R, COL1A1, RBP3, KCNH7, ARHGAP31, SMAD3, CCR6, FBL, SH2B3, PLEK, C1QTNF6, BLTP1, AFF3, FUT2, JAK1, LINC01250, SLC22A5, TNFAIP3, PHF19, CCR3, CUTALP,
STAT4, C4B, RAB5C, BACH2, CRB1, LPP, FAS, ICOS, UBE2L3, DLEU1, CRYAA, KRT19, TGFB2, IFI16, MROH3P, CXCR3, LINC02357, CARD9, ATXN2L, SOD2, INS-IGF2, PUS10, PLEKHA1, LINC02649, ADGRL2,
ARID5B, FLT3, TNFRSF11B, TYK2, ITGB6, PTPN2, LINC02341, STAT3, LURAP1L, IL2RB, LINC00824, FCGR2B, LINC01934, TMEM131, AHI1-DT, LINC00993, CCN4, SPRED2, NEURL4, CD28, CD247, LINC02752, CARINH, FNBP1, ANKRD55,
NONOP2, UBASH3A, NKD1, AICDA

Gene list: Autoimmune Diseases
